# AC098820.3

Organism: Homo sapiens
Source: miEAA, NPInter mature

microRNAs (36):
- hsa-miR-519d-3p
- hsa-miR-185-3p
- hsa-miR-299-3p
- hsa-miR-106a-3p
- hsa-miR-4306
- hsa-miR-520e-3p
- hsa-miR-373-3p
- hsa-miR-6504-3p
- hsa-miR-149-3p
- hsa-miR-302d-3p
- hsa-miR-760
- hsa-miR-326
- hsa-miR-146a-3p
- hsa-miR-301b-3p
- hsa-miR-106b-3p
- hsa-miR-144-3p
- hsa-miR-454-3p
- hsa-miR-4644
- hsa-miR-3666
- hsa-miR-138-2-3p
- hsa-miR-665
- hsa-miR-4295
- hsa-miR-146b-5p
- hsa-miR-7-2-3p
- hsa-miR-130b-3p
- hsa-miR-7153-5p
- hsa-miR-301a-3p
- hsa-miR-302b-3p
- hsa-miR-520d-5p
- hsa-miR-130a-3p
- hsa-miR-330-3p
- hsa-miR-302e
- hsa-miR-3064-3p
- hsa-miR-582-3p
- hsa-miR-302a-3p
- hsa-miR-486-3p
